Organism: Candida albicans SC5314
Source: Gene Ontology annotations
Aspect: molecular function
Evidence codes: IBA biological aspect of ancestor; ISS sequence or structural similarity

Genes annotated directly (1):
- FAB1: enables, ISS PMID:12117957; IBA

GO term: 1-phosphatidylinositol-3-phosphate 5-kinase activity
Catalysis of the reaction: a 1-phosphatidyl-1D-myo-inositol 3-phosphate + ATP = a 1-phosphatidyl-1D-myo-inositol 3,5-bisphosphate + ADP + H+.
Identifier: GO:0000285
Synonyms: phosphatidylinositol-3-phosphate 5-kinase activity
Parent terms: is a phosphatidylinositol kinase activity
